Organism: Homo sapiens
Source: Human Phenotype Ontology gene annotations

Genes with this phenotype in their diseases (36):
- ATP7B (ATPase copper transporting beta): Wilson disease (OMIM:277900)
- SURF1 (SURF1 cytochrome c oxidase assembly factor): mitochondrial complex IV deficiency, nuclear type 1 (OMIM:220110)
- SLC34A3 (solute carrier family 34 member 3): Hereditary hypophosphatemic rickets with hypercalciuria (ORPHA:157215, very frequent)
- NRAS (NRAS proto-oncogene, GTPase): linear nevus sebaceous syndrome (OMIM:163200, occasional)
- SLC2A2 (solute carrier family 2 member 2): glycogen storage disease due to GLUT2 deficiency (OMIM:227810, 1/3); Fanconi-Bickel syndrome (ORPHA:2088, very frequent)
- CLCN5 (Cl-/H+ antiporter 5): Dent disease type 1 (OMIM:300009)
- PTH1R (parathyroid hormone 1 receptor): metaphyseal chondrodysplasia, Jansen type (OMIM:156400)
- OCRL (OCRL inositol polyphosphate-5-phosphatase): oculocerebrorenal syndrome (OMIM:309000)
- TACO1 (translational activator of cytochrome c oxidase I): mitochondrial complex IV deficiency, nuclear type 1 (OMIM:220110)
- ENPP1 (ectonucleotide pyrophosphatase/phosphodiesterase 1): Autosomal recessive hypophosphatemic rickets (ORPHA:289176, very frequent); Generalized arterial calcification of infancy (ORPHA:51608, very rare); hypophosphatemic rickets, autosomal recessive, 2 (OMIM:613312)
- CTNS (cystinosin, lysosomal cystine transporter): nephropathic cystinosis (OMIM:219800, 3/3); Infantile nephropathic cystinosis (ORPHA:411629, very frequent)
- EHHADH (enoyl-CoA hydratase and 3-hydroxyacyl CoA dehydrogenase): Fanconi renotubular syndrome 3 (OMIM:615605)
- COA8 (cytochrome c oxidase assembly factor 8): Non-progressive predominantly posterior cavitating leukoencephalopathy with peripheral neuropathy (ORPHA:436271, frequent)
- SCO1 (synthesis of cytochrome C oxidase 1): mitochondrial complex IV deficiency, nuclear type 1 (OMIM:220110)
- COX6B1 (cytochrome c oxidase subunit 6B1): mitochondrial complex IV deficiency, nuclear type 1 (OMIM:220110)
- GATM (glycine amidinotransferase): Fanconi renotubular syndrome 1 (OMIM:134600, 28/28)
- GCM2 (GCM transcription factor 2): Familial isolated hyperparathyroidism (ORPHA:99879, very frequent)
- CASR (calcium sensing receptor): neonatal severe primary hyperparathyroidism (OMIM:239200)
- MEN1 (menin 1): Familial isolated hyperparathyroidism (ORPHA:99879, very frequent)
- ALDOB (aldolase, fructose-bisphosphate B): hereditary fructose intolerance (OMIM:229600)
- KRAS (KRas proto-oncogene, GTPase): linear nevus sebaceous syndrome (OMIM:163200, occasional)
- CDC73 (cell division cycle 73): Familial isolated hyperparathyroidism (ORPHA:99879, very frequent)
- COX15 (cytochrome c oxidase assembly factor COX15): mitochondrial complex IV deficiency, nuclear type 1 (OMIM:220110)
- ABCC6 (ATP binding cassette subfamily C member 6): Generalized arterial calcification of infancy (ORPHA:51608, very rare)
- MT-TN (mitochondrially encoded tRNA asparagine): mitochondrial complex IV deficiency, nuclear type 1 (OMIM:220110)
- HNF4A (hepatocyte nuclear factor 4 alpha): Fanconi renotubular syndrome 4 with maturity-onset diabetes of the young (OMIM:616026)
- SCO2 (synthesis of cytochrome C oxidase 2): mitochondrial complex IV deficiency, nuclear type 1 (OMIM:220110)
- FASTKD2 (FASTK mitochondrial RNA regulator 2): mitochondrial complex IV deficiency, nuclear type 1 (OMIM:220110)
- GNAS (GNAS complex locus): McCune-Albright syndrome (ORPHA:562, very rare)
- COX10 (cytochrome c oxidase assembly factor heme A:farnesyltransferase COX10): mitochondrial complex IV deficiency, nuclear type 1 (OMIM:220110)
- HRAS (HRas proto-oncogene, GTPase): linear nevus sebaceous syndrome (OMIM:163200, occasional)
- SLC34A1 (solute carrier family 34 member 1): Hereditary hypophosphatemic rickets with hypercalciuria (ORPHA:157215, very frequent); hypophosphatemic nephrolithiasis/osteoporosis 1 (OMIM:612286)
- MT-TS1 (mitochondrially encoded tRNA serine 1 (UCN)): mitochondrial complex IV deficiency, nuclear type 1 (OMIM:220110)
- FGF23 (fibroblast growth factor 23): Autosomal dominant hypophosphatemic rickets (ORPHA:89937, very frequent)
- NHERF1 (NHERF family PDZ scaffold protein 1): hypophosphatemic nephrolithiasis/osteoporosis 2 (OMIM:612287)
- DMP1 (dentin matrix acidic phosphoprotein 1): Autosomal recessive hypophosphatemic rickets (ORPHA:289176, very frequent)

Phenotype: Hyperphosphaturia
An increased excretion of phosphates in the urine.
Identifier: HP:0003109
Synonyms: High urine phosphate levels; Phosphaturia
Parent terms: is a Abnormal urine phosphate concentration
